Phenotype: Auricular tag
Species: Homo sapiens
Database: Human Phenotype Ontology gene annotations
Description: Small protrusion within the pinna.
Identifier: HP:0030021
Parent terms: is a Abnormal pinna morphology

Genes with this phenotype in their diseases (1):
- GLI3 (GLI family zinc finger 3): Pallister-Hall syndrome (ORPHA:672, occasional)
